Organism: Caenorhabditis elegans
Source: Alliance of Genome Resources curated wild-type expression

Genes expressed here (5):
- egl-18 (Putative transcription factor egl-18): (Nematoda Life Stage, in situ reporter) PMID:11532911
- hlh-2 (Helix-loop-helix protein hlh-2): (Nematoda Life Stage, immunohistochemistry) PMID:9187144
- pes-1 (Forkhead box protein pes-1): (Nematoda Life Stage, in situ reporter) PMID:8162851
- elt-6 (Transcription factor elt-6): (Nematoda Life Stage, in situ reporter) PMID:11532911
- ten-1 (EGF-like domain-containing protein;Teneurin-1;Tox-GHH domain-containing protein): (Nematoda Life Stage, in situ reporter) PMID:15936327

Structure: ABpraaapa
embryonic cell
Identifier: WBbt:0005895
Parent terms: is a embryonic cell
